Organism: Homo sapiens
Source: Enrichr library BioPlex 2017
Set type: proteins that physically interact with the named protein or belong to its complex
Resource: http://bioplex.hms.harvard.edu/

Genes (23):
BTBD1, COPS2, COPS4, COPS5, COPS6, COPS7A, COPS7B, DCUN1D1, GPS1, KBTBD6, KBTBD7, KCTD3, KCTD6, KLHL18, KLHL20, KLHL24, KLHL42, NAE1, NEDD8, NISCH, RHOBTB1, SHKBP1, UBA3

Set: UBE2M
